Distal hereditary motor neuropathy, Jerash type
Homo sapiens, Orphanet rare diseases and associated genes

A rare, genetic, neuromuscular disease characterized by progressive, symmetrical, moderate to severe, distal muscle weakness and atrophy, without sensory involvement, first affecting the lower limbs (towards the end of the first decade) and then involving (within two years) the upper extremities. Patients typically develop foot drop, pes varus, hammer toes and claw hands. Pyramidal tract signs (such as brisk knee reflexes and positive Babinski sign) with absent ankle reflexes are initially associated but regress as disease stabilizes (~10 years after onset).

Identifier: ORPHA:139552
Parent terms: is a Autosomal recessive distal hereditary motor neuropathy

Associated genes (1):
- SIGMAR1 (sigma receptor chaperone 1): disease-causing germline mutation(s), PMID:26078401
